GO term: T cell differentiation in thymus
Species: Gallus gallus
Database: Gene Ontology annotations
Description: The process in which a precursor cell type acquires the specialized features of a T cell via a differentiation pathway dependent upon transit through the thymus.
Identifier: GO:0033077
Synonyms: thymic T cell differentiation; thymocyte cell differentiation; thymocyte differentiation
Parent terms: is a T cell differentiation
Child terms with annotated genes: thymic T cell selection (5)
Aspect: biological process
Evidence codes: IEA electronic annotation; ISS sequence or structural similarity

Genes annotated directly (3):
- RABL3 (RAB, member of RAS oncogene family like 3): involved in, IEA; ISS
- RAG2 (recombination activating gene 2): involved in, ISS
- RAG1 (recombination activating 1): involved in, IEA; ISS

Genes annotated directly: involved in, IEA (5):
FADD, ZFP36L2, GLI3, ADAM17, SHH

Further genes annotated to more specific terms (3):
CD3D, CD3E, JAG2
